# Peri-implant mucositis

Organism: Homo sapiens
Source: DisGeNET, all sources
Class: Disease or Syndrome

Score below 0.1, mostly text-mined (9):
MMP8 TNF MTG1 IL1A IL1B IL6 TNFRSF11B SNAP25 HERPUD1

UMLS: C3698407
